Organism: Homo sapiens
Source: ChEA3 tissue library, other lower GI
Content: genes co-expressed with the factor in samples of this tissue

Co-expressed genes (300):
TBC1D9B ATN1 UBA1 MBD6 INPPL1 U2AF2 MAPK8IP3 SNRNP70 PLXNB2 FHIP2B MT-CO1 KMT2B BRD2 SRRT TAF1C WDR6 SF1 SIN3B TNPO2 NXF1 RUSF1 TMEM94 ZMIZ2 MAN2B2 PRRC2A
ZNF512B TMEM214 KAT2A POFUT2 CNOT12 ILF3 CSNK1E NFE2L1 SLC39A7 CLPTM1 SYMPK SEC16A PCNX3 FBRS MLXIP SMPD4 TMEM63B GIGYF1 SUPT5H ERGIC1 MATCAP1 SOX13 PPIL2 STRN4 SREBF2
ANKRD52 KHSRP ATXN2L EIF4G1 RGL2 CTTN AP3D1 LZTR1 SEMA4C SEC61A1 ANAPC2 SYVN1 RERE ZDHHC8 NCOR2 MTA1 LENG8 ATP6AP1 COPG1 NISCH GANAB WASF2 CCAR2 CLCN7 ARF1
PFN1 PLEKHG5 SDF4 PTBP1 CYTH2 TNS2 MAST2 LLGL1 GRN SRRM2 TUBGCP6 PFKL PKD1 LAMP1 DENND4B DDOST CIC TEKTIP1 SYNGAP1 CTB-50L17.10 ZNF76 ABCA2 SCAP TMEM184B SZRD1
AGRN ARHGEF1 TSC2 POLR2A ARHGAP33 PLA2G6 RER1 TSPAN17 ATXN7L3 TTLL3 RETREG2 LRP10 CALR PLXNB1 PLXNA3 FLII HDAC7 EEF2 CSNK1G2 BAG6 CRTC2 ULK1 CALML6 CD81 CDC42BPB
PPP6R2 PPARD ARFGAP1 ARF3 CLSTN1 SCRIB BAZ2A UPF1 DDX39B RANBP10 CANT1 MLLT6 NIBAN2 CDK9 HNRNPUL1 EVI5L DVL3 GGA3 TRAF7 TBC1D16 LAMA5 ZC3H7B CHTF8 PRPF19 RAB11FIP3
DAG1 SSH3 POLDIP3 RPL3 CNOT3 RP11-1212A22.1 BSDC1 SUPT6H STK25 UBTF UBE2O PHRF1 ACAP3 MTA2 NADK PKM MGRN1 QARS CIZ1 ARHGEF17 DAZAP1 STIM1 GORASP1 SNAPC4 CLK2
LSS MAU2 TLE5 MLLT1 SGSM2 GDI1 STAT6 MAP4 WDR45B GNAI2 CCNL2 SMARCC2 PRRC2B DDR1 RPN2 HGSNAT MTCH1 PSAP SETD1B BCL9L ZC3H18 SRPRA TMEM127 KDM2A PXN
RNF44 PNPLA7 PPP1R12C PABPN1 DGCR2 SLC35B2 MINK1 AP2A2 NUCB1 MYO1C LGALS3BP TM9SF4 SRCAP ZNF384 MEN1 COL6A1 POM121 FASN REXO1 TBCD AKAP8L HDAC6 INTS1 AC009336.19 WIZ
TRIP10 MEF2D FAM193B CSNK1D PLEKHG2 CENPT RP11-45M22.4 ACIN1 EXOC7 DAB2IP SBF1 ANO8 PHC1P1 LDB1 CALM3 IDUA USP22 TSPAN14 OBSL1 EIF4H MKNK2 AKT1 KDM5C TOM1L2 CTDSP1
DNAJB2 EMC10 ADAM33 KMT2D TAOK2 TPCN1 TRIM26 PACS2 NCKIPSD CEP170B RXRB RP11-958N24.1 EPHB4 BTBD2 EIF3B BAP1 WFS1 SGSH ZNF687 TSSK5P SREBF1 NRBP2 RAVER1 MOGS MED24
UBE2Z KB-1269D1.8 CYB5R3 CASKIN1 P4HB SQSTM1 ATF4 PLXND1 APH1A RANGAP1 SUMF2 TKT PLXNA1 H6PD GATAD2A SF3A1 SLC39A13 GAA SEC24C NLGN2 NPLOC4 CUL7 MAVS ZMIZ1 CABIN1

Transcription factor: ATF6B (activating transcription factor 6 beta)
